Set: 4-PHENYLBUTYRIC ACID
Species: Homo sapiens
Database: Harmonizome dataset DGIdb Drug Targets 2026
Description: A monocarboxylic acid the structure of which is that of butyric acid substituted with a phenyl group at C-4. It is a histone deacetylase inhibitor that displays anticancer activity. It inhibits cell proliferation, invasion and migration and induces apoptosis in glioma cells. It also inhibits protein isoprenylation, depletes plasma glutamine, increases production of foetal haemoglobin through transcriptional activation of the gamma-globin gene and affects hPPARgamma activation. (Chemical Entities of Biological Interest Ontology, CHEBI_41500)
Link: https://dgidb.org/results?searchType=drug&searchTerms=4-PHENYLBUTYRIC ACID
Set type: drug
Association: protein-drug associations by data aggregation and curation
Measurement: association by data aggregation

Genes (20):
- OTC (ornithine transcarbamylase)
- CPS1 (carbamoyl-phosphate synthase 1)
- XRCC5 (X-ray repair cross complementing 5)
- ASS1 (argininosuccinate synthase 1)
- HDAC9 (histone deacetylase 9)
- HDAC7 (histone deacetylase 7)
- HDAC5 (histone deacetylase 5)
- HDAC4 (histone deacetylase 4)
- CDKN1A (cyclin dependent kinase inhibitor 1A)
- HDAC1 (histone deacetylase 1)
- HDAC8 (histone deacetylase 8)
- HDAC2 (histone deacetylase 2)
- HDAC11 (histone deacetylase 11)
- HDAC3 (histone deacetylase 3)
- HDAC10 (histone deacetylase 10)
- PRKCA (protein kinase C alpha)
- HDAC6 (histone deacetylase 6)
- XK (X-linked Kx blood group antigen, Kell and VPS13A binding protein)
- BCL2 (BCL2 apoptosis regulator)
- SMN1 (survival of motor neuron 1, telomeric)
